Organism: Homo sapiens
Source: miEAA, miRWalk GO mature

microRNAs (63):
- hsa-let-7b-5p
- hsa-let-7i-5p
- hsa-miR-1-3p
- hsa-miR-100-5p
- hsa-miR-101-3p
- hsa-miR-103a-3p
- hsa-miR-106b-3p
- hsa-miR-106b-5p
- hsa-miR-10a-5p
- hsa-miR-10b-5p
- hsa-miR-1226-3p
- hsa-miR-1227-3p
- hsa-miR-1229-3p
- hsa-miR-124-3p
- hsa-miR-125a-3p
- hsa-miR-125a-5p
- hsa-miR-125b-5p
- hsa-miR-128-3p
- hsa-miR-132-3p
- hsa-miR-146a-5p
- hsa-miR-155-5p
- hsa-miR-15b-5p
- hsa-miR-16-5p
- hsa-miR-17-5p
- hsa-miR-181a-5p
- hsa-miR-182-5p
- hsa-miR-186-5p
- hsa-miR-18a-3p
- hsa-miR-192-5p
- hsa-miR-193b-3p
- hsa-miR-196a-5p
- hsa-miR-196b-5p
- hsa-miR-197-3p
- hsa-miR-19b-3p
- hsa-miR-20a-5p
- hsa-miR-21-5p
- hsa-miR-215-5p
- hsa-miR-22-3p
- hsa-miR-23a-3p
- hsa-miR-24-3p
- hsa-miR-26a-5p
- hsa-miR-26b-5p
- hsa-miR-30a-5p
- hsa-miR-30d-5p
- hsa-miR-32-5p
- hsa-miR-320b
- hsa-miR-320c
- hsa-miR-331-3p
- hsa-miR-335-5p
- hsa-miR-34a-5p
- hsa-miR-375-3p
- hsa-miR-421
- hsa-miR-423-3p
- hsa-miR-484
- hsa-miR-505-3p
- hsa-miR-590-3p
- hsa-miR-615-3p
- hsa-miR-7-5p
- hsa-miR-766-3p
- hsa-miR-877-3p
- hsa-miR-92a-3p
- hsa-miR-92b-3p
- hsa-miR-98-5p

microRNA set: GO0006887 exocytosis
